G-quadruplex DNA formation
Saccharomyces cerevisiae S288C, Gene Ontology annotations

A DNA metabolic process that results in the formation of G-quadruplex DNA structures, in which groups of four guanines adopt a flat, cyclic Hoogsteen hydrogen-bonding arrangement known as a guanine tetrad or G-quartet. The stacking of several layers of G-quartets forms G-quadruplexes, in which one or more DNA single strands are assembled in parallel and/or antiparallel, with interactions that can be either intra- or intermolecular in nature.

Identifier: GO:0071919
Synonyms: G quadruplex DNA formation; G quartet DNA formation; G-quartet DNA formation
Parent terms: is a DNA metabolic process
Aspect: biological process
Evidence codes: IDA direct assay; IMP mutant phenotype

Genes annotated directly (3):
- ZUO1 (zuotin): involved in, IMP PMID:32764578; IDA PMID:41182900
- EST1 (Est1p): involved in, IDA PMID:20098422; IDA PMID:23376615
- RAP1 (DNA-binding transcription factor RAP1): involved in, IDA PMID:8052638; IDA PMID:8194531
